Sensorineural hearing loss-spastic quadriplegia-intellectual disability syndrome
Homo sapiens, Orphanet rare diseases and associated genes

Identifier: ORPHA:659975
Parent terms: is a Multiple congenital anomalies/dysmorphic syndrome-intellectual disability; is a Rare syndromic genetic deafness; is a Genetic multiple congenital anomalies/dysmorphic syndrome-intellectual disability

Associated genes (1):
- AFG2B (AAA ATPase AFG2B): disease-causing germline mutation(s), PMID:34626583
